Organism: Gallus gallus
Source: Gene Ontology annotations
Aspect: cellular component
Evidence codes: IEA electronic annotation

Genes annotated directly (1):
- LAS1L: part of, IEA

GO term: Las1 complex
A four subunit complex, that comprises all the necessary RNA processing enzymes (endonuclease, polynucleotide kinase, and exonuclease) to mediate 'cistronic rRNA transcript ITS2 (internal transcribed spacer) cleavage' (GO:0000448).
Identifier: GO:0090730
Parent terms: is a endoribonuclease complex; is a protein kinase complex; is a exoribonuclease complex; part of cytosol
